lower limb spasticity
Homo sapiens, Harmonizome dataset HPO Gene-Disease Associations

Spasticity (velocity-dependent increase in tonic stretch reflexes with increased muscle tone and hyperexcitable tendon reflexes) in the muscles of the lower limbs, hips, and pelvis (Human Phenotype Ontology, HP_0002061)

Link: http://compbio.charite.de/hpoweb/showterm?id=HP:0002061
Set type: phenotype
Association: gene-phenotype associations by mapping disease genes to disease phenotypes
Measurement: association by data aggregation

Genes (58):
CCT5, RARS2, BSCL2, SLC2A1, ATL1, TTC19, GJC2, ARX, REEP1, B4GALNT1, DDHD1, FA2H, SLC16A2, KIF5A, RTN2, AFG3L2, ZFYVE27, SLC25A15, GBA1, WDR45, AP5Z1, VAMP1, PDHX, SPAST, CYP2U1,
SLC33A1, AIMP1, PNPLA6, NT5C2, ALS2, KDM5C, ABCD1, FBXO7, HSPD1, SPG11, PLP1, MTRFR, WASHC5, SOX10, NIPA1, L1CAM, SPG7, KIF1A, STXBP1, SLC30A10, GAN, COASY, CYP7B1, EDNRB, MTPAP,
MRE11, ZFYVE26, DDHD2, SPART, PAX3, ERLIN2, GBA2, SPG21
